pharyngeal arch artery morphogenesis
Canis lupus familiaris, Gene Ontology annotations

The process in which the anatomical structures of a pharyngeal arch artery is generated and organized. The pharyngeal arch arteries are a series of six paired embryological vascular structures, the development of which give rise to several major arteries, such as the stapedial artery, the middle meningeal artery, the internal carotid artery and the pulmonary artery.

Identifier: GO:0061626
Parent terms: is a artery morphogenesis; part of pharyngeal system development
Aspect: biological process
Evidence codes: IEA electronic annotation

Genes annotated directly: involved in, IEA (8):
BMP4, BMPR1A, BMPR2, EDN1, EDNRA, LOC609612, NOG, TGFB2
